ATP5PF (Homo sapiens): relations recorded in MSigDB transcription factor motif sets

ATP5PF has its expression controlled by ESRRA; SF1; STAT5A.